FAM43A (Homo sapiens): relations recorded in curated interaction databases

FAM43A interacts with AKAP11 (BioGRID) [PMID 26186194]; CLASP2 (IntAct/BioGRID) [PMID 26186194, 28514442, 33961781]; DCAF7 (BioGRID) [PMID 33961781]; FTL (BioGRID) [PMID 33961781]; GRN (BioGRID) [PMID 33961781]; GTF2H2 (BioGRID) [PMID 32296183]; GTF2H2C (IntAct/BioGRID) [PMID 32296183]; GTF2H2C_2 (IntAct/BioGRID) [PMID 32296183]; HAUS8 (BioGRID) [PMID 33961781]; IFI30 (BioGRID) [PMID 33961781]; IFT56 (BioGRID) [PMID 33961781]; IPO7 (BioGRID) [PMID 33961781]; MTA2 (BioGRID) [PMID 33961781]; PASK (BioGRID) [PMID 33961781]; PIPSL (BioGRID) [PMID 33961781]; PPP2CA (BioGRID) [PMID 33961781]; PPP2R1A (BioGRID) [PMID 33961781]; PPP2R1B (IntAct/BioGRID) [PMID 26186194, 28514442, 33961781]; PPP2R5A (IntAct/BioGRID) [PMID 26186194, 28514442, 33961781]; PPP2R5B (IntAct/BioGRID) [PMID 26186194, 28514442, 33961781]; PPP2R5C (IntAct/BioGRID) [PMID 26186194, 28514442, 33961781]; PPP2R5D (IntAct/BioGRID) [PMID 26186194, 28514442, 33961781]; PPP2R5E (IntAct/BioGRID) [PMID 26186194, 28514442, 33961781]; PPP6R1 (BioGRID) [PMID 33961781]; PRKAR1B (BioGRID) [PMID 33961781].
FAM43A interacts with RBBP4 (BioGRID) [PMID 33961781]; RIGI (BioGRID) [PMID 32513696]; SNX6 (BioGRID) [PMID 26186194]; SRPK2 (BioGRID) [PMID 26167880]; TBC1D9B (BioGRID) [PMID 33961781]; TBL3 (BioGRID) [PMID 26186194]; TFCP2 (BioGRID) [PMID 33961781]; TUBA1A (BioGRID) [PMID 33961781]; TUBB8 (BioGRID) [PMID 33961781]; UBR3 (BioGRID) [PMID 33961781]; WRAP53 (IntAct/BioGRID) [PMID 26186194, 28514442, 33961781]; ZNG1A (BioGRID) [PMID 26186194].